# axonal neuropathy

Organism: Mus musculus
Source: Alliance of Genome Resources disease annotations
Evidence codes: IEA electronic annotation

Associated genes (4):
- Aars1 (alanyl-tRNA synthetase 1): implicated via orthology, IEA based on ALA1 (Sce)
- Aars2 (alanyl-tRNA synthetase 2, mitochondrial): implicated via orthology, IEA based on ALA1 (Sce)
- Morc2a (microrchidia 2A): implicated via orthology, IEA based on MORC2 (Hsa)
- Morc2b (microrchidia 2B): implicated via orthology, IEA based on MORC2 (Hsa)

Further genes annotated to more specific terms (6):
Tdp1, Setx, Gan, Dcaf8, Coa7, Rcc1

Identifier: DOID:7319
Parent terms: is a neuropathy
Child terms with annotated genes: infection-induced acute-onset axonal neuropathy (1); Giant Axonal Neuropathy (2); Autosomal Recessive Spinocerebellar Ataxia with Axonal Neuropathy (3)
